Organism: Schizosaccharomyces pombe
Source: Gene Ontology annotations
Aspect: cellular component
Evidence codes: IBA biological aspect of ancestor; IEA electronic annotation; IGI genetic interaction; ISO sequence orthology; NAS non-traceable author statement

Genes annotated directly (8):
- ost2: part of, NAS PMID:10234787; IEA; IBA
- wbp1 (dolichyl-diphosphooligosaccharide--protein glycotransferase subunit Wbp1): part of, NAS PMID:10234787; IBA
- ost5: part of, NAS PMID:10234787; ISO
- ost1 (dolichyl-diphosphooligosaccharide--protein glycosyltransferase Ost1): part of, NAS PMID:10234787; IBA
- ost3: part of, NAS PMID:10234787; IBA
- stt3: part of, IGI with SGD:S000002990 PMID:10234787; NAS PMID:10234787; IBA; IEA
- ost4: part of, NAS PMID:10234787; ISO
- swp1: part of, NAS PMID:10234787; IEA; ISO

GO term: oligosaccharyltransferase complex
A protein complex that is found in the endoplasmic reticulum membrane of eukaryotes and transfers lipid-linked oligosaccharide precursor to asparagine residues on nascent proteins. The complex includes at least eight non-identical subunits. Different forms of the complex containing distinct subunits have been detected in mammals.
Identifier: GO:0008250
Synonyms: oligosaccharyl transferase complex; OST complex
Parent terms: is a membrane protein complex; is a endoplasmic reticulum protein-containing complex; is a transferase complex; part of endoplasmic reticulum membrane
